microRNA set: Peg3
Species: Mus musculus
Database: miEAA, miRTarBase mature

microRNAs (8):
mmu-miR-129-5p mmu-miR-136-5p mmu-miR-15a-5p mmu-miR-1931 mmu-miR-223-3p mmu-miR-30e-5p mmu-miR-450b-5p mmu-miR-543-3p
